GO term: CoA-ligase activity
Species: Homo sapiens
Database: Gene Ontology annotations
Description: Catalysis of the reaction: substrate + ATP + CoASH = AMP + diphosphate + substrate-CoA.
Identifier: GO:0016405
Parent terms: is a acid-thiol ligase activity
Child terms with annotated genes: acetyl-CoA synthetase activity (4); succinate-CoA ligase activity (3); benzoate-CoA ligase activity (3); acetoacetate-CoA ligase activity (1); cholate-CoA ligase activity (2); malate-CoA ligase activity (2); phytanate-CoA ligase activity (2); pristanate-CoA ligase activity (2); malonyl-CoA synthetase activity (1); fatty acid-CoA ligase activity (25)
Aspect: molecular function
Evidence codes: IBA biological aspect of ancestor; IEA electronic annotation; TAS traceable author statement

Genes annotated directly (4):
- ACSF3 (acyl-CoA synthetase family member 3): enables, IBA
- ACSS1 (acyl-CoA synthetase short chain family member 1): enables, IEA
- ACSM2B (acyl-CoA synthetase medium chain family member 2B): enables, TAS
- ACSM1 (acyl-CoA synthetase medium chain family member 1): enables, TAS

Further genes annotated to more specific terms (26):
AACS, ACSBG1, ACSBG2, ACSF2, ACSL1, ACSL3, ACSL4, ACSL5, ACSL6, ACSM2A, ACSM3, ACSM4, ACSM5, ACSM6, ACSS2, ACSS3, DIP2A, SLC27A1, SLC27A2, SLC27A3, SLC27A4, SLC27A5, SLC27A6, SUCLA2, SUCLG1,
SUCLG2
